Mumps virus strain Enders: curated Gene Ontology annotations
Source: UniProt-GOA
Evidence codes: EXP inferred from experiment; IPI physical interaction; ISS sequence or structural similarity

host cell cytoplasm (cellular component, GO:0030430)
- N (Nucleoprotein): located in, EXP PMID:37116470

host cell plasma membrane (cellular component, GO:0020002)
- SH (Small hydrophobic protein): located in, ISS

virion membrane (cellular component, GO:0055036)
- SH: located in, ISS

protein binding (molecular function, GO:0005515)
- P/V/I (Non-structural protein V): enables, IPI with UniProtKB:Q96C10 PMID:19403670; enables, IPI with UniProtKB:Q9BYX4 PMID:19403670
